# USP22 (ubiquitin specific peptidase 22)

Organism: Homo sapiens
Source: TransmiR v3, ChIP-seq

Level 1: binding at a predicted promoter (2):
hsa-mir-4485, hsa-mir-12136
